Organism: Homo sapiens
Source: DSigDB
Evidence: approved drug, PubChem bioassay activity

Targets (3):
- HTR2A (5-hydroxytryptamine receptor 2A)
- DRD1 (dopamine receptor D1): Potency 14.1254 uM
- HTR7 (5-hydroxytryptamine receptor 7): Ki 0.265 uM

Compound: MOLINDONE
